SDCBP
Homo sapiens, miEAA, NPInter mature

microRNAs (10):
hsa-miR-186-3p, hsa-miR-374a-3p, hsa-miR-361-3p, hsa-miR-562, hsa-miR-16-1-3p, hsa-miR-548l, hsa-miR-2115-3p, hsa-miR-4263, hsa-miR-105-3p, hsa-miR-101-3p
